TJP1 (Homo sapiens): relations recorded in MSigDB transcription factor motif sets

TJP1 has its expression controlled by ATF3; FOXA1; FOXI1; FOXJ1; FOXO3; FOXO4; LMO2; MYOD1; MYOG; SP1; TCF3; ZEB1.